Cerebral Edema
Homo sapiens, DisGeNET, all sources

UMLS: C0006114
Class: Pathologic Function

Score 0.3 or more (8):
MMP9 MYLK NOS2 PLAU S100B TNF NTN1 MYL9

Score 0.1 to 0.3 (18):
ACADM, ASL, ASS1, BCKDHA, BCKDHB, CPS1, CPT2, DBT, KCNQ2, LAMA2, NDUFS4, OTC, RANBP2, SMS, SLC25A13, ACAD9, NAXD, NAXE
